Organism: Danio rerio
Source: Gene Ontology annotations
Aspect: molecular function
Evidence codes: IBA biological aspect of ancestor; IEA electronic annotation

Genes annotated directly (1):
- acadm: enables, IEA; IBA

GO term: medium-chain fatty acyl-CoA dehydrogenase activity
Catalysis of the reaction: a medium-chain 2,3-saturated fatty acyl-CoA + H+ + oxidized [electron-transfer flavoprotein] = a medium-chain trans-(2E)-enoyl-CoA + reduced [electron-transfer flavoprotein]. A medium-chain fatty acid has an aliphatic tail containing 6 to 12 carbons.
Identifier: GO:0070991
Synonyms: MCAD activity
Parent terms: is a acyl-CoA dehydrogenase activity
